# ACTH-independent macronodular adrenal hyperplasia

Organism: Homo sapiens
Source: Enrichr library Rare Diseases AutoRIF Gene Lists
Set type: genes associated with a disease
Resource: https://amp.pharm.mssm.edu/geneshot/

Genes (51):
MC2R, AVPR1A, POR, PRKCA, LHCGR, RHO, GIPR, GABBR1, WNT1, CYP11B1, KIT, CTNNB1, HMGCR, PTGS2, STAR, BCL2, POLE, RXRA, PRKAR1A, MEN1, AVPR1B, PRKACA, E2F1, CLASP2, CCND2,
GIP, LDLR, EGF, ANG, EDNRA, ADRA2A, CREM, GNAS, SDHB, DHCR24, PDE11A, POMC, CRH, APC, AVPR2, MYB, ARMC5, HBA1, SDHA, CCN5, ABCA1, DOT1L, MLNR, HP, VIP,
AVP
